# Natural killer cell, Prostate, Prostate Cancer

Organism: Homo sapiens
Source: CellMarker 2.0
Tissue: Prostate
Condition: Prostate Cancer

Marker genes (6):
- KLRB1,: experiment (PMID 35322584)
- KLRF1 (killer cell lectin like receptor F1): experiment (PMID 35322584)
- KLRK1 (killer cell lectin like receptor K1): experiment (PMID 35322584)
- KLRC1 (killer cell lectin like receptor C1): experiment (PMID 35322584)
- KLRD1 (killer cell lectin like receptor D1): experiment (PMID 35322584)
- NCAM1 (neural cell adhesion molecule 1): experiment (PMID 35322584)

Cell Ontology: CL:0000623
Papers: Single-Cell RNA-seq Reveals a Developmental Hierarchy Super-Imposed Over Subclonal Evolution in the Cellular Ecosystem of Prostate Cancer. Advanced science (Weinheim, Baden-Wurttemberg, Germany) 2022 (PMID 35322584)
